RNA splicing, via transesterification reactions
Dictyostelium discoideum, Gene Ontology annotations

Splicing of RNA via a series of two transesterification reactions.

Identifier: GO:0000375
Parent terms: is a RNA splicing
Child terms with annotated genes: RNA splicing, via transesterification reactions with guanosine as nucleophile (1); RNA splicing, via transesterification reactions with bulged adenosine as nucleophile (129)
Aspect: biological process
Evidence codes: IEA electronic annotation; ISS sequence or structural similarity

Genes annotated directly (1):
- wdr57 (WD40 repeat-containing protein): involved in, IEA

Genes annotated directly: acts upstream of or within, ISS (7):
- slu7 (hypothetical protein)
- snrpE (small nuclear ribonucleoprotein E)
- prp18 (hypothetical protein)
- prp19 (WD40 repeat-containing protein)
- cdc40 (WD40 repeat-containing protein)
- helD (DEAD/DEAH box helicase)
- prpf4 (U4/U6 small nuclear ribonucleoprotein)

Further genes annotated to more specific terms (123):
- sf3b1 (HEAT repeat-containing protein)
- snrpD3 (LSM domain-containing protein)
- DDB_G0272070 (hypothetical protein)
- snrpF (LSM domain-containing protein)
- DDB_G0285233 (cwfJ family protein)
- DDB_G0294559 (RNA recognition motif-containing protein RRM)
- prpf8 (Mov34/MPN/PAD-1 domain-containing protein)
- txnl4a (DIM1-like protein)
- sf3b3 (CPSF domain-containing protein)
- capB (hypothetical protein)
- ncbp1 (initiation factor eIF-4 gamma middle domain-containing protein)
- ctnnbl1 (armadillo-like helical domain-containing protein)
- ddx41 (DEAD box protein abstrakt)
- bud13 (hypothetical protein)
- ccdc94 (hypothetical protein)
- syf2 (hypothetical protein)
- cwc15-2 (hypothetical protein)
- lsm7 (LSM domain-containing protein)
- aqr (hypothetical protein)
- DDB_G0267796 (initiation factor eIF-4 gamma middle domain-containing protein)
- spf27 (spliceosome-associated protein)
- uap56 (ATP-dependent RNA helicase)
- DDB_G0288089 (GC-rich sequence DNA-binding factor-like protein)
- DDB_G0269300 (hypothetical protein)
- DDB_G0289933 (hypothetical protein)
- DDB_G0281621 (SART-1 family protein)
- sf1 (CCHC-type zinc finger-containing protein)
- DDB_G0274367 (cwfJ family protein)
- lsm2 (LSM domain-containing protein)
- gemin2 (component of gems 2)
- prpf6 (PRP1 splicing factor domain-containing protein)
- mleuS (leucine-tRNA ligase)
- ubl5 (ubiquitin-like protein 5)
- prpf38b (pre-mRNA processing factor 38)
- DDB_G0270450 (RNA recognition motif-containing protein RRM)
- stip-1 (D111/G-patch domain-containing protein)
- isy1 (ISY1-like protein)
- sf3a1 (SWAP/Surp domain-containing protein)
- prp40 (FF domain-containing protein)
- stip-2 (D111/G-patch domain-containing protein)
- crop (Luc7 family protein)
- DDB_G0278819 (HAT repeat-containing protein)
- sf3a3 (C2H2-type zinc finger-containing protein)
- DDB_G0283901 (hypothetical protein)
- lsm6 (LSM domain-containing protein)
- prpf3 (U4/U6 small nuclear ribonucleoprotein)
- tifA (DEAD/DEAH box helicase domain-containing protein)
- nhp2l1 (U4/U6 small nuclear ribonucleoprotein)
- DDB_G0286361 (hypothetical protein)
- DDB_G0284587 (hypothetical protein)
- ncbp2 (RNA recognition motif-containing protein RRM)
- tra2 (RNA recognition motif-containing protein RRM)
- DDB_G0290877 (hypothetical protein)
- DDB_G0289547 (RNA recognition motif-containing protein RRM)
- prpf31 (pre-mRNA processing factor 31)
- DDB_G0280121 (C2H2-type zinc finger-containing protein)
- DDB_G0289453 (LSM domain-containing protein)
- lsm4 (LSM domain-containing protein)
- DDB_G0280363 (hypothetical protein)
- rnf113 (CCCH-type zinc finger-containing protein)
- snwA (SKIP/SNW domain-containing protein)
- usp39 (SAP DNA-binding domain-containing protein)
- smu1 (WD40 repeat-containing protein)
- DG1074 (RNA recognition motif-containing protein RRM)
- cwc2 (pre-mRNA-splicing factor cwc2)
- plrg1 (WD40 repeat-containing protein)
- cdc5l (myb domain-containing protein)
- sky1 (SRPK family protein kinase)
- nola2 (H/ACA RNP complex subunit 2)
- DDB_G0279317 (hypothetical protein)
- DDB_G0276855 (hypothetical protein)
- sf3a2 (U1-type zinc finger-containing protein)
- xab2 (TPR-like helical domain-containing protein)
- u2af1 (CCHC-type zinc finger-containing protein)
- prpf39 (pre-mRNA processing factor 39)
- gemin5 (component of gems 5)
- DDB_G0275203 (hypothetical protein)
- sf3b5 (splicing factor 3B subunit 10 family protein)
- prpf4B (DYRK family protein kinase)
- snrpA1 (U2 small nuclear ribonucleoprotein A')
- DDB_G0275859 (leucine-rich repeat-containing protein)
- snrp70 (U1 small nuclear ribonucleoprotein 70 kDa protein)
- ddx20 (DEAD/DEAH box helicase)
- lsm5 (LSM domain-containing protein)
- DDB_G0289053 (RNA recognition motif-containing protein RRM)
- dhx8 (DEAD/DEAH box helicase)
- lsm3 (LSM domain-containing protein)
- DDB_G0293064 (hypothetical protein)
- ascc3l (DEAD/DEAH box helicase)
- prpf38a (pre-mRNA processing factor 38)
- lsm8 (LSM domain-containing protein)
- snrpD2 (LSM domain-containing protein)
- DDB_G0281599 (coiled-coil domain-containing protein 130)
- cypE (cyclophilin-type peptidylprolyl cis-trans isomerase)
- snrpC (C2H2-type zinc finger-containing protein)
- u2af2 (RNA recognition motif-containing protein RRM)
- eftud2 (U5 small nuclear ribonucleoprotein subunit)
- strap (WD40 repeat-containing protein)
- sf3b2 (PSP proline-rich domain-containing protein)
- ddx17 (DEAD/DEAH box helicase)
- DDB_G0280259 (hypothetical protein)
- morg1 (WD40 repeat-containing protein)
- DDB_G0293596 (hypothetical protein)
- DDB_G0269006 (C2H2-type zinc finger-containing protein)
- DDB_G0293190 (hypothetical protein)
- snrpD1 (LSM domain-containing protein)
- DDB_G0268774 (hypothetical protein)
- snrpG (LSM domain-containing protein)
- DDB_G0283361 (hypothetical protein)
- snrpB2 (U2 small nuclear ribonucleoprotein B)
- mfap1 (microfibrillar-associated protein 1-like protein)
- DDB_G0284021 (hypothetical protein)
- helB1 (DEAD/DEAH box helicase)
- helB2 (DEAD/DEAH box helicase)
- bud31 (hypothetical protein)
- snrpb (LSM domain-containing protein)
- cwc15-1 (hypothetical protein)
- sf3b4 (RNA recognition motif-containing protein RRM)
- DDB_G0270734 (hypothetical protein)
- DDB_G0278233 (hypothetical protein)
- DDB_G0290307 (ELAVL1-like protein)
- phf5a (PHD finger-like domain-containing protein 5A)
- DDB_G0270344 (hypothetical protein)
